# ZNF620 (zinc finger protein 620)

Organism: Homo sapiens
Source: DoRothEA, low-confidence levels D and E
Confidence scale: A (highest, curated) to E (lowest, predicted from motifs or co-expression)

Confidence E, positive mode of regulation (27):
- ACVR2B (activin A receptor type 2B)
- BEND7 (BEN domain containing 7)
- CEP120 (centrosomal protein 120)
- EID2B (EP300 interacting inhibitor of differentiation 2B)
- ESCO1 (establishment of sister chromatid cohesion N-acetyltransferase 1)
- KANSL2 (KAT8 regulatory NSL complex subunit 2)
- MBD5 (methyl-CpG binding domain protein 5)
- MED23 (mediator complex subunit 23)
- METTL14 (methyltransferase 14, N6-adenosine-methyltransferase non-catalytic subunit)
- MLH3 (mutL homolog 3)
- SP4 (Sp4 transcription factor)
- TERF1 (telomeric repeat binding factor 1)
- THAP9 (THAP domain containing 9)
- ZBTB8A (zinc finger and BTB domain containing 8A)
- ZMAT1 (zinc finger matrin-type 1)
- ZNF14 (zinc finger protein 14)
- ZNF175 (zinc finger protein 175)
- ZNF197 (zinc finger protein 197)
- ZNF347 (zinc finger protein 347)
- ZNF41 (zinc finger protein 41)
- ZNF496 (zinc finger protein 496)
- ZNF527 (zinc finger protein 527)
- ZNF549 (zinc finger protein 549)
- ZNF611 (zinc finger protein 611)
- ZNF619 (zinc finger protein 619)
- ZNF708 (zinc finger protein 708)
- ZSCAN12 (zinc finger and SCAN domain containing 12)
